GO term: UDP-xylose transmembrane transport
Species: Arabidopsis thaliana
Database: Gene Ontology annotations
Description: The directed movement of UDP-xylose into, out of or within a cell, or between cells, by means of some agent such as a transporter or pore. UDP-xylose is a substance composed of xylose in glycosidic linkage with uridine diphosphate.
Identifier: GO:0015790
Parent terms: is a pyrimidine nucleotide-sugar transmembrane transport
Aspect: biological process
Evidence codes: IDA direct assay; IEA electronic annotation

Genes annotated directly (5):
- AT2G28315 (Nucleotide/sugar transporter family protein): acts upstream of or within, IDA PMID:25804536
- AT5G57100 (Nucleotide/sugar transporter family protein): involved in, IEA
- AT5G55950 (Nucleotide/sugar transporter family protein): involved in, IEA
- AT1G06890 (nodulin MtN21 /EamA-like transporter family protein): acts upstream of or within, IDA PMID:25804536
- AT2G30460 (Nucleotide/sugar transporter family protein): acts upstream of or within, IDA PMID:25804536
